cytoplasmic side of apical plasma membrane
Macaca mulatta, Gene Ontology annotations

The leaflet of the apical region of the plasma membrane that faces the cytoplasm, including any protein embedded in, attached to, or peripherally associated with it.

Identifier: GO:0098592
Parent terms: is a cytoplasmic side of plasma membrane; part of apical plasma membrane
Aspect: cellular component
Evidence codes: IBA biological aspect of ancestor; IEA electronic annotation

Genes annotated directly (1):
- C2CD2L (C2CD2 like): colocalizes with, IBA; IEA
